Gene set: 15735049-Table2
Species: Homo sapiens
Database: Harmonizome dataset GeneSigDB Published Gene Signatures
Study: PMID:15735049
Link: http://genesigdb.org/genesigdb/signaturedetail.jsp?signatureId=15735049-Table2
Set type: PubMedID
Association: gene-PubMedID associations by PubMedID of publication reporting gene signature
Measurement: association by data aggregation

Genes (99):
AGR2 ANKRD46 BMERB1 BMP1 CALCOCO2 CAMK2N1 CCL15 CCND1 CCND2 CD44 CDH3 CHI3L1 CITED1 CLDN10 COL13A1 COL8A2 COMP CTH CTSC CWH43 DPP4 DTX4 DUSP6 EBAG9 ENDOD1
EPS8 ETV5 FDFT1 FLII FLRT3 FN1 FNDC4 GABBR2 GATM GFUS GJB3 HBA1 HBB HSBP1 IFT70A IGSF1 IKBKE IL13RA1 KLHDC8A KRT19 LAMB3 LCN2 LGALS3 LMO3 LRP4
MEGF9 MET MKRN2 MLF1 MPZL2 MRC2 MTMR4 MVP MYH10 NPC2 NRCAM NRP2 P4HA2 PAM PARP4 PAXIP1 PDZK1IP1 PHF10 PLAU PRSS23 PRUNE1 QPCT RADX RIOX2 RNF24
RXRG S100A11 S100A14 S100A6 SCEL SERPINA1 SFN SLC25A15 SLC27A6 SLC34A2 SLIT1 SLPI SOSTDC1 ST14 STRA6 STXBP5L TCFL5 TGFA TIMP1 TLE4 TMPRSS4 TREM1 TUSC3 WWOX
